Transcription factor: TCF20 (transcription factor 20)
Species: Homo sapiens
Database: ChEA3 tissue library, adipose
Content: genes co-expressed with the factor in samples of this tissue

Co-expressed genes (300):
SMCR8, ZNF609, DHX8, MTOR, CDK12, BTBD7, CLEC16A, HUWE1, ANKRD17, LIG3, KDM5A, OTULIN, AMER1, ZNF236, ZBED6, PRKCE, RNF216, KLHL11, ZFYVE26, ZNF407, DIP2B, ZNF81, CHD6, GIGYF2, MED13,
CNOT1, CLASP1, ALMS1, TP53BP1, CPLANE1, CBX5, AMOTL1, TRAPPC10, POLR1A, ANAPC1, RNF111, PCDHGA8, ZSCAN25, UTP20, INVS, MDN1, SFXN5, GAPVD1, RBM12, NBEAL1, POLR3A, NF1, PPP1R10, TMPPE, EP300,
ERCC6L2, PDE12, RP11-274B21.1, BIRC6, SLC60A2, KIAA0586, SOCS7, ZNF623, MBD5, SPG11, FAM193A, TEX10, AFF4, PCNT, DEPDC5, TET1, ASH1L, ERC1, VPS13B, HECTD1, TUT4, SRD5A1, GJC1, RRP8, TRIP12,
TMEM131, HIC2, BDP1, DNAJC16, DOCK7, MTAP, FOXK1, CEP350, EMSY, PARD3, CNOT4, ZNF543, IRGQ, CYP20A1, URB1, KMT2A, AC090094.1, PCDHGB8P, ZBTB3, EIF4G3, CCDC142, MSH6, SF3B3, LMTK2, USP32,
DYNC1H1, MED1, PRKDC, SPECC1L, HECTD4, HELZ, ZNF516, TOR1AIP2, GMEB1, KIAA0825, ZBED4, TRAF6, POFUT3, BNC2, MTCL2, AL109923.1, HERC2, GOLGA3, POLR1G, PKNOX1, CKAP5, RAPGEF6, UBR4, DST, ICE1,
MPHOSPH9, MACF1, MID2, NAV1, ZNFX1, ZNF142, HCFC1, QSER1, ZNF587B, KIAA1958, GTF3C1, USF3, QTRT2, EPG5, IL1RAP, BORCS5, SBNO1, GSK3B, MRPS30, ORAI2, AGAP1, KIF1B, BCAS4, HIVEP1, ZNF124,
TRIO, B3GALNT2, NUP155, RLIM, FAT1, PI4KA, ARFGEF1, PTPN14, ZZEF1, DPY19L2P2, HIVEP2, SETD5, TASOR2, NRDE2, USP9X, SPTAN1, VPS13D, POLA1, NUP153, TMED8, TRRAP, SPEN, ZNF484, XYLB, PRDM15,
HTT, MAML3, BAZ1B, KPNA6, PTCD1, UBE3D, MTPAP, SETX, CLOCK, ZNF772, TGS1, DNAI4, TRPM7, WDFY3, HEATR1, SYNRG, YEATS2, AP1G1, FBXL20, ARHGAP35, KANSL1, RAD51B, TOGARAM1, APC, EFCAB12,
NF2, DNAH14, RALGAPB, TTI1, ALG11, PEX26, ZNF264, ARFGEF2, PRDM5, GNE, ZC3H12C, ROBO1, USP46, NOTCH2, ATAD2B, SYDE2, CEP76, GCN1, MIA3, HERC1, RGP1, USP22, CDK6, CDC42BPA, KDM1A,
GGCX, CNKSR3, SIMC1, DPYSL2, ZC3HAV1L, SART3, KMT2C, EYA3, AAK1, XPNPEP3, ATXN2, PAXIP1, RALGAPA1P1, NSFP1, AVL9, UBR5, VTI1A, DLG5, DNM1P47, MCM9, ZNF587, RANBP2, GBF1, CDK13, KAT6A,
NPAT, KAT6B, TCP11L1, AREL1, RP11-288H12.3, LARP4B, TCAF2, CAMSAP1, ASXL2, ZNF805, SLC35F6, ZNF91, MED9, DNAH7, SLC25A53, LONP2, REST, SRCAP, GPATCH2L, ARSG, BPTF, RANBP17, MCPH1, ZBTB39, ST3GAL2,
FBXL18, ZC3H14, ZKSCAN5, ZNF526, BRPF3, DMXL1, NIPBL, PHF3, ZNF644, KDM2B, BRAF, RAB3IP, PCDHGB3, ZNF660, USP42, CCNT1, SIN3A, ZNF714, AMBRA1, ZNF233, SFMBT1, PCDHGA5, AP5S1, DLEU1, AGO1
